Dyskinesias, Paroxysmal
Homo sapiens, Harmonizome dataset DisGeNET Gene-Disease Associations

Link: https://www.disgenet.org/browser/0/1/0/C0752210
Set type: disease
Association: gene-disease associations curated from genetic association studies
Measurement: genetic association by data aggregation from genome-wide association and other genetic association studies

Genes (14):
ECHS1, KMT2B, FGF14, PNKD, CACNA2D2, KCNMA1, SCN2A, PIGN, SLC16A2, SLC2A1, PRRT2, TAF1, SCN8A, NKX2-1
